GO term: JNK cascade
Species: Xenopus tropicalis
Database: Gene Ontology annotations
Description: A MAPK cascade containing at least the JNK (MAPK8) MAP kinase. It starts with the activation of JUN3K (a MAPK3K), which activates JNKK a MAP2K), which in turn activates JNK. The cascade can also contain an additional tier: the upstream MAP4K. The kinases in each tier phosphorylate and activate the kinases in the downstream tier. The JNK cascade is activated by stress signals, as well as by G protein-coupled receptors, growth factors, and cytokines, and results in cellular responses such as cell proliferation, cell differentiation, apoptosis and inflammation.
Identifier: GO:0007254
Synonyms: c-Jun N-terminal kinase cascade; MAPK8 cascade
Parent terms: is a MAPK cascade
Aspect: biological process
Evidence codes: IBA biological aspect of ancestor; IEA electronic annotation

Genes annotated directly (1):
- map3k20 (mitogen-activated protein kinase kinase kinase 20): acts upstream of or within, IEA

Genes annotated directly: involved in, IBA (13):
map2k7, map3k12, map3k13, map3k15, map3k19, map3k2, map3k3, map3k5, map3k7, mapk10, mapk8, mapk8ip1, mapk8ip2
